Organism: Homo sapiens
Source: Enrichr library Transcription Factor PPIs
Set type: proteins that physically interact with the named protein or belong to its complex

Genes (19):
SUV39H1 H3C15 ATXN1 EHMT2 HDAC2 PIAS1 CLPB CDC37 ELAVL1 TLE2 SUMO1 IRF4 KDM1A HSP90AB1 PRMT5 HDAC1 TLE5 HSP90AA1 TLE1

Set: PRDM1
